Set: HP_SLEEP_WALKING
Species: Homo sapiens
Database: MSigDB 2026.2.Hs, Human Phenotype Ontology
Description: Sleep walking. Ambulation during sleep with lack awareness and limited or no recall of the event. [PMID:30458142, PMID:32644427]
Exact source: HP:0025236

Members (7):
CHRNA4, CABP4, CHRNA2, CRH, KCNT1, DEPDC5, CHRNB2
